Organism: Homo sapiens
Source: miEAA, NPInter mature

microRNAs (112):
hsa-miR-100-5p, hsa-miR-103a-2-5p, hsa-miR-105-3p, hsa-miR-10b-3p, hsa-miR-1183, hsa-miR-126-3p, hsa-miR-1262, hsa-miR-1271-5p, hsa-miR-1278, hsa-miR-1298-5p, hsa-miR-141-3p, hsa-miR-142-3p, hsa-miR-144-3p, hsa-miR-155-3p, hsa-miR-16-2-3p, hsa-miR-182-3p, hsa-miR-186-3p, hsa-miR-18a-3p, hsa-miR-195-3p, hsa-miR-196a-3p, hsa-miR-1972, hsa-miR-199a-3p, hsa-miR-199b-3p, hsa-miR-19a-3p, hsa-miR-19b-1-5p,
hsa-miR-200a-3p, hsa-miR-200a-5p, hsa-miR-200b-3p, hsa-miR-200c-3p, hsa-miR-2053, hsa-miR-2054, hsa-miR-214-3p, hsa-miR-216a-3p, hsa-miR-217-5p, hsa-miR-23a-3p, hsa-miR-23b-3p, hsa-miR-302a-3p, hsa-miR-3064-5p, hsa-miR-3065-3p, hsa-miR-3074-3p, hsa-miR-3121-3p, hsa-miR-3123, hsa-miR-3129-5p, hsa-miR-3140-3p, hsa-miR-3143, hsa-miR-3145-3p, hsa-miR-3163, hsa-miR-3166, hsa-miR-3185, hsa-miR-3188,
hsa-miR-3192-5p, hsa-miR-338-3p, hsa-miR-340-3p, hsa-miR-34b-3p, hsa-miR-34c-3p, hsa-miR-361-3p, hsa-miR-373-3p, hsa-miR-374a-3p, hsa-miR-377-3p, hsa-miR-382-3p, hsa-miR-382-5p, hsa-miR-409-5p, hsa-miR-411-3p, hsa-miR-421, hsa-miR-4261, hsa-miR-4282, hsa-miR-429, hsa-miR-4310, hsa-miR-4311, hsa-miR-4316, hsa-miR-466, hsa-miR-494-3p, hsa-miR-512-3p, hsa-miR-513c-5p, hsa-miR-514b-3p,
hsa-miR-515-3p, hsa-miR-519e-3p, hsa-miR-539-5p, hsa-miR-543, hsa-miR-548a-5p, hsa-miR-548b-3p, hsa-miR-548c-3p, hsa-miR-548d-3p, hsa-miR-548h-5p, hsa-miR-548i, hsa-miR-548j-5p, hsa-miR-548k, hsa-miR-548n, hsa-miR-548w, hsa-miR-548x-3p, hsa-miR-551b-3p, hsa-miR-559, hsa-miR-5590-3p, hsa-miR-567, hsa-miR-5688, hsa-miR-570-3p, hsa-miR-575, hsa-miR-577, hsa-miR-582-3p, hsa-miR-589-3p,
hsa-miR-616-3p, hsa-miR-630, hsa-miR-6504-5p, hsa-miR-655-3p, hsa-miR-664a-3p, hsa-miR-7-1-3p, hsa-miR-875-3p, hsa-miR-888-3p, hsa-miR-891b, hsa-miR-92a-1-5p, hsa-miR-943, hsa-miR-96-3p

microRNA set: C21orf91
